Gene set: coated vesicle (GO:0030135)
Species: Caenorhabditis elegans
Database: WormEnrichr library GO Cellular Component AutoRIF Predicted zscore
Set type: genes predicted for the term from their co-expression with genes already linked to it

Genes (200):
vps-35 ogdh-1 vps-54 reps-1 agef-1 M106.2 dagl-2 bris-1 cbd-1 rle-1 pitr-1 scpr-1 gfat-2 imph-1 unc-34 acs-19 T23H2.3 C06A1.4 cgh-1 dhhc-7 F45F2.10 pygl-1 Y51F10.3 unc-11 egg-1
sqv-5 M01B12.4 egl-4 mrp-7 rbc-2 ubxn-3 M03C11.3 Y59A8B.21 F53C11.5 copb-2 Y55B1AR.2 nte-1 rde-12 ego-2 cars-1 pis-1 hsp-1 par-1 npp-14 pifk-1A par-4 C14B1.7 hpo-11 snx-3 inpp-4B
dhhc-8 let-711 lin-45 ptpn-22 acly-2 tub-2 ZK688.5 efr-3 angl-1 phkb-1 Y53F4B.18 acs-4 npp-9 cnt-1 wip-1 Y39A1A.22 gyf-1 cogc-1 dkf-2 mca-3 chs-1 atx-2 itsn-1 dnj-25 vps-50
attf-3 parp-1 dbn-1 hsp-6 slmp-1 mrp-4 Y54G11A.1 pad-1 par-3 pdzd-8 Y54E2A.4 mtm-10 sec-31 cpg-1 M04F3.5 dpf-5 maph-1.2 skn-1 ears-1 sec-16A.1 hum-2 zyg-9 rpl-4 akap-1 ced-3
gfat-1 R148.3 acl-8 atp-1 scav-2 pqn-20 unc-116 rskn-1 F41H10.3 tsn-1 Y57A10A.31 sec-24.1 egg-6 psme-4 acs-13 gap-3 ntl-3 lin-36 tsct-2 F53F8.5 cnk-1 Y75B8A.13 pod-1 cept-2 dock-11
tcc-1 taf-6.2 fzr-1 cdk-12 Y56A3A.16 hpo-27 npp-7 nhl-2 C10G11.6 gpa-16 rps-4 ret-1 pipp-4P sel-5 tat-5 max-2 unc-16 mars-1 aakg-1 T23B5.3 gldi-2 tars-1 Y41D4B.4 kdin-1 R06F6.8
nprt-1 lat-1 tat-3 T04C9.1 lin-41 ilcr-2 ptc-1 cdap-2 dab-1 gld-1 hxk-2 uba-1 lip-1 cyld-1 chc-1 copb-1 Y65A5A.2 F54E12.2 vps-15 Y50D7A.8 bath-40 cul-3 K11D2.4 eat-6 vgln-1
hecd-1 B0546.3 cct-7 hrde-1 larp-1 gsy-1 hum-1 tsg-101 D1044.6 F22G12.4 dgk-4 zyg-8 rabx-5 Y41D4A.4 B0511.12 Y71F9B.6 pld-1 pcf-11 T04A8.7 acly-1 gld-4 C01F1.6 T19B4.5 vab-1 clh-5
